Organism: Saccharomyces cerevisiae S288C
Source: Alliance of Genome Resources disease annotations
Evidence codes: IEA electronic annotation

Associated genes (1):
- GLR1 (glutathione-disulfide reductase GLR1): marker via orthology, IEA based on GSR (Hsa)

Disease: polycythemia vera
A myeloproliferative neoplasm characterized by erythroid hyperplasia, myeloid leukocytosis, thrombocytosis, and splenomegaly.
Identifier: DOID:8997
Synonyms: ACQUIRED POLYCYTHEMIA VERA; chronic erythremia; erythremia; erythremias; Osler-Vaquez disease; Osler-Vaquez syndrome
Parent terms: is a primary polycythemia; is a leukemia; is a myeloproliferative neoplasm
